Elevated expression in spinal cord (brain region)
Homo sapiens, Human Protein Atlas

Genes (45):
- ADGRD2 (adhesion G protein-coupled receptor D2): (region enhanced, 6.4 nTPM)
- CCL8 (C-C motif chemokine ligand 8): (group enriched, 2.9 nTPM)
- DNAAF1 (dynein axonemal assembly factor 1): (group enriched, 4.6 nTPM)
- DRGX (dorsal root ganglia homeobox): (group enriched, 17.3 nTPM)
- EBF3 (EBF transcription factor 3): (region enhanced, 35.1 nTPM)
- HOXA1 (homeobox A1): (group enriched, 1.6 nTPM)
- HOXA2 (homeobox A2): (group enriched, 10.2 nTPM)
- HOXA3 (homeobox A3): (group enriched, 19.8 nTPM)
- HOXA4 (homeobox A4): (group enriched, 32.7 nTPM)
- HOXA5 (homeobox A5): (group enriched, 52.7 nTPM)
- HOXA6 (homeobox A6): (group enriched, 17.8 nTPM)
- HOXA7 (homeobox A7): (group enriched, 17.6 nTPM)
- HOXB1 (homeobox B1): (region enhanced, 1.1 nTPM)
- HOXB2 (homeobox B2): (group enriched, 25.1 nTPM)
- HOXB3 (homeobox B3): (group enriched, 51.7 nTPM)
- HOXB4 (homeobox B4): (group enriched, 19.4 nTPM)
- HOXB6 (homeobox B6): (group enriched, 49.4 nTPM)
- HOXB7 (homeobox B7): (group enriched, 27.9 nTPM)
- HOXB8 (homeobox B8): (region enhanced, 243.2 nTPM)
- HOXB9 (homeobox B9): (group enriched, 6.1 nTPM)
- HOXC5 (homeobox C5): (group enriched, 4.2 nTPM)
- HOXC6 (homeobox C6): (group enriched, 6.7 nTPM)
- HOXD3 (homeobox D3): (group enriched, 11.8 nTPM)
- HOXD4 (homeobox D4): (group enriched, 17.4 nTPM)
- HOXD8 (homeobox D8): (group enriched, 8.6 nTPM)
- HOXD9 (homeobox D9): (group enriched, 1.2 nTPM)
- IGHV4-28 (immunoglobulin heavy variable 4-28): (region enriched, 2.5 nTPM)
- IGHV4-30-2 (immunoglobulin heavy variable 4-30-2): (region enhanced, 2.8 nTPM)
- IGHV4-59 (immunoglobulin heavy variable 4-59): (region enhanced, 3.7 nTPM)
- IGKJ3 (immunoglobulin kappa joining 3): (region enriched, 41.4 nTPM)
- IGKJ5 (immunoglobulin kappa joining 5): (region enhanced, 10.2 nTPM)
- IGKV1-33 (immunoglobulin kappa variable 1-33): (region enriched, 20.3 nTPM)
- IGKV3-11 (immunoglobulin kappa variable 3-11): (region enriched, 34.2 nTPM)
- IGKV3-20 (immunoglobulin kappa variable 3-20): (region enhanced, 17.6 nTPM)
- IGLV8-61 (immunoglobulin lambda variable 8-61): (group enriched, 1.3 nTPM)
- JCHAIN (joining chain of multimeric IgA and IgM): (region enhanced, 13.1 nTPM)
- LBX1 (ladybird homeobox 1): (group enriched, 10.8 nTPM)
- MAFA (MAF bZIP transcription factor A): (region enhanced, 5.8 nTPM)
- MSX2 (msh homeobox 2): (group enriched, 10.6 nTPM)
- NPPC (natriuretic peptide C): (group enriched, 72.0 nTPM)
- POTEE (POTE ankyrin domain family member E): (region enhanced, 4.1 nTPM)
- PRDM13 (PR/SET domain 13): (group enriched, 1.4 nTPM)
- SLC6A5 (solute carrier family 6 member 5): (group enriched, 15.1 nTPM)
- TLX3 (T cell leukemia homeobox 3): (group enriched, 11.1 nTPM)
- VSX2 (visual system homeobox 2): (group enriched, 1.0 nTPM)
